GO term: scaRNA localization to Cajal body
Species: Canis lupus familiaris
Database: Gene Ontology annotations
Description: A process in which a small Cajal body-specific RNA is transported to, or maintained in, a Cajal body.
Identifier: GO:0090666
Parent terms: is a RNA localization to Cajal body
Aspect: biological process
Evidence codes: IEA electronic annotation

Genes annotated directly (1):
- WRAP53 (WD repeat containing antisense to TP53): involved in, IEA
